# terminal web

Organism: Xenopus laevis
Source: Gene Ontology annotations
Aspect: cellular component
Evidence codes: ISS sequence or structural similarity

An actin-rich cytoskeletal network located beneath the microvilli of the apical plasma membrane of polarized epithelial cells. In addition to actin filaments, the terminal web may contain actin-binding proteins, myosin motor proteins, and intermediate filaments. The terminal web can function as a contractile structure that influences the spatial distribution of microvilli as well as the development and morphogenesis of tissues containing polarized epithelial cells.

Genes annotated directly (2):
- actn1.L (actinin alpha 1 L homeolog): located in, ISS
- actn1.S (actinin alpha 1 S homeolog): located in, ISS

Identifier: GO:1990357
Parent terms: is a cortical actin cytoskeleton
